Split nail
Homo sapiens, Human Phenotype Ontology gene annotations

A nail plate that has a longitudinal separation and the two sections of the nail share the same lateral radius of curvature.

Identifier: HP:0001809
Synonyms: Longitudinal splitting of nail
Parent terms: is a Nail dysplasia

Genes with this phenotype in their diseases (13):
- AARS1 (alanyl-tRNA synthetase 1): Trichothiodystrophy (ORPHA:33364, occasional)
- CARS1 (cysteinyl-tRNA synthetase 1): Trichothiodystrophy (ORPHA:33364, occasional)
- DBR1 (debranching RNA lariats 1): Trichothiodystrophy (ORPHA:33364, occasional)
- DKC1 (dyskerin pseudouridine synthase 1): dyskeratosis congenita, X-linked (OMIM:305000)
- EFNB1 (ephrin B1): craniofrontonasal syndrome (OMIM:304110)
- ERCC2 (ERCC excision repair 2, TFIIH core complex helicase subunit): Trichothiodystrophy (ORPHA:33364, occasional)
- ERCC3 (ERCC excision repair 3, TFIIH core complex helicase subunit): Trichothiodystrophy (ORPHA:33364, occasional)
- GTF2E2 (general transcription factor IIE subunit 2): Trichothiodystrophy (ORPHA:33364, occasional)
- GTF2H5 (general transcription factor IIH subunit 5): Trichothiodystrophy (ORPHA:33364, occasional)
- MPLKIP (M-phase specific PLK1 interacting protein): Trichothiodystrophy (ORPHA:33364, occasional)
- PORCN (porcupine O-acyltransferase): Focal dermal hypoplasia (ORPHA:2092, very frequent)
- RNF113A (ring finger protein 113A): Trichothiodystrophy (ORPHA:33364, occasional)
- TARS1 (threonyl-tRNA synthetase 1): Trichothiodystrophy (ORPHA:33364, occasional)
